Organism: Mus musculus
Source: miEAA, miRBase Seed family mature

microRNAs (1):
- mmu-miR-6715-5p

microRNA set: CAGGCAC
